Organism: Mus musculus
Source: Enrichr library Allen Brain Atlas
Set type: genes expressed above or below the brain average in a brain structure
Resource: http://www.brain-map.org/

Up-regulated or higher (301):
A4galt, Dcc, Acap1, Acta1, Adam17, Adam7, Adcy8, Agbl1, Agbl4, Ager, Agmat, Akirin1, Alg6, Angpt1, Ankra2, Ankrd42, Ankrd44, Apbb1ip, Aqp8, Arfgap3, Arfip2, Arhgap19, Arhgap26, Arid4b, Ascc1,
Astl, Baiap2l2, Barx2, Birc7, Bmal2, Bnip3l, BOD1L1, Bysl, C16ORF92, C16ORF96, C17ORF58, C17ORF59, C19ORF81, C1ORF86, C4ORF26, C4ORF33, C9ORF114, Cables1, Casp4, Cav2, Ccdc39, Ccl5, Cd300lb, Cd300lf, Cd44,
Cdc14a, Cdca2, Cdh20, Cdt1, Cenph, Cercam, Cetn2, Cfap52, Chac1, Chek1, Churc1, Cldn9, Cnpy4, Cpped1, Crk, Crls1, Crnkl1, Cth, CTRB2, Ctsg, Cux2, Cxcr1, Cyb561d1, Ahrr, Cytl1,
Dbt, Dcaf11, Dcaf5, Ddx25, Ddx42, Dnase2b, Dnttip2, Dr1, Drc4, Dsc3, Dusp26, Dym, Ecd, Eed, Eeig1, Efhb, Efl1, Elf2, Ercc4, Esrp1, Fadd, Fam124a, Fam174a, Fam3c, Fbf1,
Fbxo41, Ferd3l, Ftsj3, Gart, Gdf5, Gimap8, Glis1, Glod4, Gpd2, Gpkow, Gpr61, Gpx5, Grb7, Grm2, Grm3, Grpr, Gstm2, Gtf2h4, Gtpbp6, Hand1, Haus2, Herc2, Hic1, Hif1a, Hnrnpul2,
Hs6st3, Hsd17b6, Hspa12b, Htr1a, Ifngr1, Il1rapl2, Insm2, Intu, Irx6, Itga2b, Jag2, Jsrp1, KIAA0101, KIAA1462, Kif27, Kpna3, L3mbtl3, Letm2, Lhfpl1, Lhx2, Lima1, Llgl2, Lrfn4, Lrit2, Lrrc32,
Lrwd1, Lyar, Lysmd4, Maf1, Man2b1, Marveld2, Mcm7, Mdfic, Hgf, Mindy4, Mmadhc, Msc, Msl3, Mstn, Myct1, Myo3b, Myo9b, Ncoa2, Ncoa5, Nfatc4, Nme4, Nppc, Ntsr1, Nudt14, Nyx,
Osgin2, Otol1, Parp14, Pawr, Pcdha1, Pcdhb14, Pcnp, Per2, Pex11a, Pias4, PIH1D3, Pik3r5, Pkmyt1, Plaat5, Plin2, Podnl1, Polq, Rpa2, Polr1h, Polr2c, Polr3h, Ppef1, Ppp6c, Ppwd1, Pqbp1,
Prdm1, Prpf38a, Prpf39, Psmd9, Psmg3, Ptcra, Ptges2, Pth2r, Ptpn9, Ptrh1, Rab20, Ralbp1, Rbm15b, Rgs3, Rhbdf1, Rhcg, Ros1, Rp9, Rph3al, Rprd2, Rps27a, Rundc3b, Rxfp1, Samd7, Sap18,
Sars2, Satb1, Scn11a, Sec16a, Sec22a, Serp2, Sfrp4, Sfxn3, Sgsh, Sh3gl3, Siglecg, Slc10a3, Slc10a7, Slc14a2, Slc27a5, Slc30a4, Slc49a4, Slc9a4, Snapc5, Snx5, Sp4, Spink5, Srms, Srp14, Srp54a,
Ssh1, St6galnac1, Strc, Stub1, Tas1r1, Tbc1d19, Tbc1d7, Tbl1x, Tbx3, TCTE3, Tent2, Polk, Tesmin, Tgfb3, Timm44, Timm8b, Tmem117, Tmod4, Tnnt3, Tox4, Trpc5, Trps1, Trpv6, Tspan32, Tut1,
Ubiad1, Ubxn1, Uchl5, Uimc1, Usp10, Usp13, Washc3, Wdr33, Wnt9a, Wwtr1, Xab2, Xcl1, Yipf2, Yipf3, Yju2, Yme1l1, Ywhab, Zbtb33, Zc3h14, Zfp428, Zfp524, Zfp655, ZNF43, ZNF449, ZNF648,
Zswim7

Down-regulated or lower (300):
Slc6a4, Liph, Dhfr, Arhgap22, Tbc1d10c, Coq7, Rassf9, Pramel13, Pex6, Mfsd6l, Pik3r4, Amy2b, Dclre1b, Slc9a8, Trim50, Psmg2, Glo1, Pdgfd, Cachd1, Tasp1, Sft2d2, Taf4b, Amtn, Ric8b, Pkn2,
Adamts18, Lrrc36, Cmpk1, Dnajb4, Adamts10, Nck2, Pla1a, Tmf1, Or8i2, Trnt1, Ston2, Pwp1, Ctrl, Tspan7, Pdgfrl, Axin1, Rhoc, Mycbpap, SIGLEC8, Haus1, Gpr75, B3galt5, Tmem79, SLFN12L, Gstcd,
Sox5, Aldh1l1, Ctps1, Slc35a3, Cacna1c, Tmem186, Usp50, C20ORF141, Rnf216, C8ORF58, Flt1, Ptbp2, Sfr1, Gpr101, Dhrs13, Pcsk6, Lrrc20, Srebf1, Nrip2, Dlec1, Fermt3, Chaf1a, Sulf1, Nek3, Gpat3,
Slc39a12, Ddx52, Nbas, Ano1, Slc25a15, Teddm1a, Col6a6, Ccdc127, Snx20, Ift122, Rwdd3, Slc5a8, Pkd2l2, C14ORF39, ZNF205, C16ORF52, Sardh, Prc1, Hapln2, Sephs1, Armc7, Tchp, Oc90, Arhgap24, Slc1a7,
Zbtb7c, Bambi, Iqcf1, Accs, Clca2, Dscc1, Mmp13, Timcc, Nat1, Adam28, Rbbp6, Rbbp5, Atad5, Lrrtm2, Batf3, Zfhx3, Ak8, C1galt1, Immp2l, ZNF208, Tm4sf20, Nlrp9b, KIAA0040, Idh2, Relb,
Tnfsf14, Tmem53, Tmbim1, C14ORF166, Derl3, Fbp1, Tcf7l1, Tmem8b, Clock, Vps4b, Pstpip2, Nans, Tmem14c, Fabp3, Mmel1, Samhd1, Gp2, Slc34a1, Inpp5a, Tnfsf13b, Slc15a5, Il27ra, Sycp2, Gtf2i, Actr5,
Tas1r3, Polr2b, Tmem215, Rbl2, Wdpcp, Dnhd1, C20ORF196, Rtl3, C1ORF234, Plp2, Tafa4, Stoml2, Hspb8, Lonp2, Gast, Scg2, Ttc16, Glyat, Acads, Pank2, Itga9, Vcl, Actl7b, Usp18, Clec14a,
Ppih, Tas2r131, Pcolce2, Wdfy4, Riok2, Ovca2, Fah, Cndp1, Poc1b, Gpx7, CYP2C18, Napepld, Musk, Ppp4r1, Ube2t, Tmem219, Fzd8, Or2ag1, Ctnnal1, FAM127A, Entpd2, Ly6g6d, Rfx6, Nanp, Scpep1,
Pdc, Abhd4, C14ORF37, Telo2, Sh2d6, Trex1, Boll, Dtd1, Ahsg, Ostc, Dync1h1, Rab13, Atp2c1, Ms4a7, Adora3, Gp1ba, Foxi3, Golgb1, Plce1, Upk1b, Rgs9bp, Dynlt5, Chst3, Ebf3, Ppy,
Pcbd1, Padi2, Acadsb, Taok2, Znrf4, Mtr, Cyp2e1, Acrv1, Frrs1, Fastkd3, Angel2, Wdr55, Rala, Prpsap2, Morn3, Nfatc1, Tcirg1, Lhfpl3, Scn10a, Cd5l, Or11h6, Vat1, Gdpd4, Zfp276, Slc26a5,
Enpp4, Calr3, Mpnd, Glb1l, Mmp15, Nt5c3, Pbk, Ap4m1, Myo1d, Mcm8, Nr2c2ap, Fpgs, Fkbp9, Abca2, Slc45a2, Slc24a4, Cd82, Pappa2, Hadhb, Pld1, Pi4k2b, Col4a5, Ldlr, Armc5, Ints9,
Aplf, Baiap3, Izumo1, Ugt2a3, Hyal1, Asb11, Decr1, Mael, Uqcrc2, Fbxo5, Pttg1ip, Ddx19b, Pdk4, Ppp4c, Birc3, Pknox1, Acsm5, Pld5, Kctd10, Adamts13, Zfhx4, Pnp, Mmp7, Prss50, Gabrg1

Set: Ectorhinal area/Layer 5
